Oral Submucous Fibrosis
Homo sapiens, Enrichr library DisGeNET

Set type: genes associated with a disease
Resource: https://www.disgenet.org

Genes (43):
- BIRC5 (baculoviral IAP repeat containing 5)
- CA9 (carbonic anhydrase 9)
- COL1A1 (collagen type I alpha 1 chain)
- COL1A2 (collagen type I alpha 2 chain)
- COMP (cartilage oligomeric matrix protein)
- CST3 (cystatin C)
- CTLA4 (cytotoxic T-lymphocyte associated protein 4)
- CXCL9 (C-X-C motif chemokine ligand 9)
- CYP3A5 (cytochrome P450 family 3 subfamily A member 5)
- ENO1 (enolase 1)
- ERBB2 (erb-b2 receptor tyrosine kinase 2)
- FGF2 (fibroblast growth factor 2)
- FGFR2 (fibroblast growth factor receptor 2)
- FGFR3 (fibroblast growth factor receptor 3)
- HIF1A (hypoxia inducible factor 1 subunit alpha)
- HTC2 (hypertrichosis 2 (generalized, congenital))
- IFNG (interferon gamma)
- KRT19 (keratin 19)
- LORICRIN (loricrin cornified envelope precursor protein)
- LOX (lysyl oxidase)
- MICA (MHC class I polypeptide-related sequence A)
- MMP1 (matrix metallopeptidase 1)
- MMP2 (matrix metallopeptidase 2)
- MMP3 (matrix metallopeptidase 3)
- MMP9 (matrix metallopeptidase 9)
- NOTCH4 (notch receptor 4)
- PLG (plasminogen)
- PPIG (peptidylprolyl isomerase G)
- PTGS2 (prostaglandin-endoperoxide synthase 2)
- S100A1 (S100 calcium binding protein A1)
- S100A4 (S100 calcium binding protein A4)
- S100B (S100 calcium binding protein B)
- SERPINE1 (serpin family E member 1)
- SMAD2 (SMAD family member 2)
- SMN1 (survival of motor neuron 1, telomeric)
- SMN2 (survival of motor neuron 2, centromeric)
- TGFB1 (transforming growth factor beta 1)
- TGM2 (transglutaminase 2)
- TIMP1 (TIMP metallopeptidase inhibitor 1)
- TNF (tumor necrosis factor)
- TP53 (tumor protein p53)
- TPSD1 (tryptase delta 1)
- ZEB1 (zinc finger E-box binding homeobox 1)
